Gene set: hsa-miR-583
Species: Homo sapiens
Database: Harmonizome dataset TargetScan Predicted Nonconserved microRNA Targets
Description: microRNA 583. microRNAs (miRNAs) are short (20-24 nt) non-coding RNAs that are involved in post-transcriptional regulation of gene expression in multicellular organisms by affecting both the stability and translation of mRNAs. miRNAs are transcribed by RNA polymerase II as part of capped and polyadenylated primary transcripts (pri-miRNAs) that can be either protein-coding or non-coding. The primary transcript is cleaved by the Drosha ribonuclease III enzyme to produce an approximately 70-nt stem-loop precursor miRNA (pre-miRNA), which is further cleaved by the cytoplasmic Dicer ribonuclease to generate the mature miRNA and antisense miRNA star (miRNA*) products. The mature miRNA is incorporated into a RNA-induced silencing complex (RISC), which recognizes target mRNAs through imperfect base pairing with the miRNA and most commonly results in translational inhibition or destabilization of the target mRNA. The RefSeq represents the predicted microRNA stem-loop. [provided by RefSeq, Sep 2009] (NCBI Entrez Gene Database, 693168)
Link: http://www.targetscan.org/cgi-bin/targetscan/vert_70/targetscan.cgi?mirg=hsa-miR-583
Set type: microRNA
Association: target gene-microRNA associations predicted using nonconserved miRNA seed sequences
Measurement: association by computational motif search

Genes (661):
RPAP2, FBXW10B, ADAMTSL5, SELP, BPY2B, LGMN, MED23, BPY2C, SIVA1, FGF21, RTP1, P2RY10, CD8A, NVL, ZNF780A, ERICH1, MAB21L4, TRIM49, ARID4A, CYP3A7, CISH, RFX6, RPIA, DMP1, C1S,
PRR5L, BPY2, ARFGAP3, ZNF841, ZNF337, TRIM49C, NSD3, MFN1, DHRSX, C20orf203, ZNF114, JAK1, GORAB, NEFL, MXI1, SON, MTFR1, PCED1B, MMADHC, ENTPD1, DUSP28, CDH12, BNIP3, ASRGL1, EDN3,
NAV3, MTMR7, MARCHF5, C4orf17, KATNAL2, INO80E, SNX2, SLC38A9, LRRC8C, SHCBP1, NEDD8, ARSG, EIF5, TDP1, NANP, CLSPN, WFDC9, CALCRL, FBXO9, SLMAP, TRA2A, CAMK1D, PNN, SLC5A7, CDIN1,
SLC37A2, CYP3A43, IL23R, POLE3, CEP126, GPAT3, MYLK3, CNTRL, MMP2, CMKLR1, VWA5A, HOXB2, GTF2H1, ARL6IP1, SPECC1, YIPF3, GSDMB, PPP1R26, USH2A, COG5, CHRNG, PARP8, POSTN, ANK2, EML4,
TKTL1, NUP98, TRMT13, ZNF34, RGS9BP, PHETA2, CCDC87, DNAJB9, CNPY4, JMY, SMG1, VAMP3, ERICH3, DORIP1, FANCD2, TUBGCP3, CFAP251, FCHO2, KCNA4, SETDB2, CHRNA1, CEP76, ATP2B3, FSD1L, KLHL31,
GABPB2, TIMM13, BOLL, PRPF40A, ACTR3, ARF4, MSX2, LRRIQ1, GSE1, U2AF2, CCDC8, BCKDHB, ALDH3A2, PLXNA3, DEFB132, ATF7IP, APBA1, SYT16, SPAG6, FGF23, PLEKHG7, P2RY1, HID1, HABP4, MYORG,
FZD5, HAUS3, NAIF1, HAS3, RUFY3, HAUS6, PWWP2B, HNRNPUL1, TDRP, GYPE, RTL10, POLR1D, TRPM3, KCNK6, JRK, CAPRIN1, PPIL2, ZIC4, FBXO44, KIT, GNAI3, LRFN5, UPK3B, PCDHGA4, NCOA7,
LSM6, LSG1, TAP2, HOXC11, ARHGEF35, TMEM126B, C3orf38, MAP1A, USP44, UTY, SKA2, EXOG, GTF3C4, CAMK2D, PCYOX1, RAB10, RGSL1, GPR137B, XPNPEP1, CTHRC1, CNTLN, ZNF664, NEU1, EEF1AKMT1, KDR,
FKBP5, MALT1, SLK, MCPH1, CLLU1, MED31, PURG, STARD9, LAMP1, ZNF559-ZNF177, DGKB, ELOVL6, FOXJ2, RHEX, HOXB7, CALHM4, MATR3, AARSD1, ZBTB46, TLN2, CPOX, TMEM165, ZSCAN31, SIGLEC8, MRPS10,
NUDT15, NPNT, SNX30, HNRNPR, HERC5, HK2, USP51, ZNF177, KCNRG, DVL2, CLEC12B, CEP68, DRD5, CCDC140, DACT2, GMNC, RCBTB2, SLC12A2, ERO1A, KRT74, SLC12A8, RBM48, HSF2BP, CADM1, TRAF5,
PDE1C, BCAT1, CD3D, MICAL2, STK26, SUGT1, ACAP2, TRMT10A, HECTD2, STK35, ATG13, PDE12, FAM107B, VPS33A, PLK2, SLC10A7, RPS27L, HIPK1, SRP72, TRIM41, ZNF234, ERG28, ZFAND5, FAM107A, ELK3,
GABARAPL2, LRRTM4, INPP1, CCSAP, VRTN, PAQR4, STOX1, CHMP1B, LRRN3, LCE5A, NCOA5, TAF4B, ZSCAN9, SYTL3, CLINT1, CNGB1, IFT74, LRP2BP, MAGEA9B, INTS6, ZC3H12B, SNCAIP, CSNK1A1, EARS2, ARHGEF26,
NCK2, ASTN2, TFAP2A, ZNF626, BAG2, DPH5, SLC16A14, URB1, PRR15L, AASDHPPT, MAGEA9, RAB25, NQO1, DLK1, ENPEP, TSN, PIKFYVE, DTNA, RALGAPA2, SIRPB1, CEP41, PLPBP, LOX, MIS12, PRKAB2,
ARHGAP31, RAB6D, IP6K2, BEND2, IRAG2, KLHL7, ZNF648, PA2G4, CHAF1B, CLPTM1L, SMAD9, ESR2, NR3C1, SLC18A1, TRIM10, ERH, TCEA3, SERPINE1, KCNE2, VAMP4, STRIP2, C11orf97, ZBTB42, GFRAL, ERI1,
KBTBD4, ACAA1, CBLN2, FAM221B, CTCFL, YAF2, CCR2, RANBP6, CT62, TBX5, ATP1B3, GPATCH4, TM9SF1, CFAP184, SORL1, TAGLN3, HSPA1L, RBM43, CSTF1, GLDC, TAOK2, TFAP4, FPR3, ALOX15, KAT6A,
CTTNBP2NL, SESN2, FKBP1B, ITGA10, TREM1, ABI2, PCDH18, CHRNA9, SLC36A1, RBL1, IRF9, TASOR, MINAR1, CHD1, RIOK2, KIF2C, ERP29, ICOS, SLC25A24, FAM53B, RIGI, SH3GLB1, TSFM, B3GAT1, FOXN2,
GALC, PDE8B, TEX15, SRD5A1, REPS1, OTULINL, FAABTP, NFKBIZ, TOPBP1, GFOD1, ENY2, HDAC1, SLC25A45, EXTL2, RASGRP4, PRPSAP2, FAM114A2, TM2D2, FIGNL1, MRPL4, GRIA4, SINHCAF, PEX11B, MKLN1, LTA,
IDS, DDB1, GLIPR2, PRKD1, NUAK2, POGLUT1, ZNF707, DCBLD2, ST8SIA5, UBE2J1, CEACAM7, ERLIN2, IGFBP5, TACR2, RRN3, ALB, EPHA1, CD160, NPAP1, NDRG1, MCCC2, GBF1, WARS2, MANBAL, DND1,
SLC25A27, SLC25A35, SLC7A7, IL18BP, CLEC6A, PAFAH1B2, ARL14EPL, ZDHHC3, PRRC2B, SPCS3, CCNK, SPAG5, TSPAN3, RBM12B, MON2, EPB41L2, ZNF8, LBH, ZNF776, PHF23, NNT, HADHA, TIAM1, DUSP11, ZBED10P,
UBE2N, SGO1, GLI3, RAB7A, LCOR, CES4A, CADPS2, SMOC2, DYNLL2, PHACTR2, PRRC1, MCFD2, NKAIN2, GAGE1, AMPH, ERCC6, RCC1, ARF6, NXF2B, OR2L13, SNX21, CRYBG1, BLTP3B, PABIR3, OAS2,
RBBP9, UBA3, GLRX, PIPOX, ANKRD34B, SH2D4A, CC2D2A, SFXN3, ECHS1, NSL1, COTL1, NWD1, RARB, XCL1, TMEM267, NUDT6, GATAD2B, AQP10, NXF2, SLC39A14, NUFIP1, ESRRG, FOSB, SFRP1, MAPK13,
TMEM217, TECPR1, FZD8, ATP6V1C2, CYRIB, RAB6A, GNA12, FYRD1, APEX2, CYP1B1, PAM, SOS1, MEX3D, ABHD14B, PRH2, SMARCE1, SNX6, SH2D1B, WFDC5, NUTM2D, EFNA3, SLC9A2, CMPK1, FEZF1, GALNT11,
SIX4, TADA3, BPGM, TMEM97, NEUROD4, PPP2R5E, MRPS14, SPEN, DIPK1A, YAP1, PSEN1, IGF1, SLC36A3, DDHD2, ELFN1, DCAF4, TRIT1, FOXC1, ADA2, BACE2, ZNF35, CRB1, RYR2, COMMD8, P4HB,
DHX35, HEMK2, PPM1N, KLHL23, WAC, TGM4, FAM149A, TMEM170B, PPP3CA, TMPPE, NRG4, RGMB, PSAT1, DPY30, MMRN2, PHOSPHO2-KLHL23, SLC35F6, RASL11B, TMEM101, CEMIP2, SCML4, DNAJC15, MAPKAPK2, MAP7, ZNF512,
CASD1, PDRG1, G3BP2, SDE2, SLC38A3, SOS2, TPM3, OMD, ADRB2, GUCA1A, GOLPH3, GABRP, STK17B, RDX, PPARD, AKNA, CDC25C, IRX2, PROM2, EPG5, NIPA2, ARK2N, DYRK1A, PARVA, ERBB4,
TRIAP1, GCSAML, KCNA6, ATP6V1E2, UAP1L1, AKAP12, PLEK, EPS8L3, KIF16B, ANKRD45, SCN1A, ARB2A, MLF1, EFCAB14, CNGA3, GPATCH2L, C19orf84, ZNF681, CDKN1B, PHTF2, KCNIP1, PRR27, CEP20, CLSTN2, BLM,
ANXA10, CNR2, SPRYD3, PPFIA3, L3MBTL4, PTBP3, CEP170, USP12, BTRC, GSTM2, KIF27
